GO term: multivesicular body
Species: Canis lupus familiaris
Database: Gene Ontology annotations
Description: A type of endosome in which regions of the limiting endosomal membrane invaginate to form internal vesicles; membrane proteins that enter the internal vesicles are sequestered from the cytoplasm.
Identifier: GO:0005771
Synonyms: multivesicular endosome; MVB; MVE
Parent terms: is a late endosome
Child terms with annotated genes: multivesicular body membrane (16); multivesicular body, internal vesicle (5)
Aspect: cellular component
Evidence codes: IBA biological aspect of ancestor; IEA electronic annotation; ISS sequence or structural similarity

Genes annotated directly (1):
- ZP2 (zona pellucida glycoprotein 2): located in, IEA; ISS

Genes annotated directly: located in, IEA (15):
- APOE (apolipoprotein E)
- ARAP1 (ArfGAP with RhoGAP domain, ankyrin repeat and PH domain 1)
- ATP13A2 (ATPase cation transporting 13A2)
- CD63 (CD63 molecule)
- CD79A (CD79a molecule)
- ECPAS (Ecm29 proteasome adaptor and scaffold)
- LAMP1 (lysosomal associated membrane protein 1)
- LOC119868926 (mannose-binding protein A-like)
- LRAT (lecithin retinol acyltransferase)
- MBL1 (mannose binding lectin 1)
- NEDD4L (NEDD4 like E3 ubiquitin protein ligase)
- PRKAR1A (protein kinase cAMP-dependent type I regulatory subunit alpha)
- PRKAR1B (protein kinase cAMP-dependent type I regulatory subunit beta)
- RAB11A (RAB11A, member RAS oncogene family)
- SORL1 (sortilin related receptor 1)

Genes annotated directly: is active in, IBA (4):
CHMP1A, CHMP2A, CHMP2B, CHMP3

Genes annotated directly: is active in, IBA | located in, IEA (9):
- CHMP4B (charged multivesicular body protein 4B)
- SFTPB (surfactant protein B)
- VTA1 (vesicle trafficking 1)
- CHMP5 (charged multivesicular body protein 5)
- SFTPD (surfactant protein D)
- LOC610540 (pulmonary surfactant-associated protein A-like)
- CHMP4A (charged multivesicular body protein 4A)
- CHMP4C (charged multivesicular body protein 4C)
- CHMP7 (charged multivesicular body protein 7)

Further genes annotated to more specific terms (8):
- ABCB6 (ATP binding cassette subfamily B member 6)
- LRRK2 (leucine rich repeat kinase 2)
- PMEL (premelanosome protein)
- LAPTM4B (lysosomal protein transmembrane 4 beta)
- RAB27A (RAB27A, member RAS oncogene family)
- NSG1 (neuronal vesicle trafficking associated 1)
- EGFR (epidermal growth factor receptor)
- SLC9A8 (solute carrier family 9 member A8)
